Organism: Mus musculus
Source: Mouse Genome Informatics, Mammalian Phenotype annotations of single-gene genotypes

Genes whose perturbation gives this phenotype (11):
- Ccl2 (C-C motif chemokine ligand 2): Ccl2<tm1.1Tyos>/Ccl2<tm1.1Tyos> PMID:23603910
- Ccr2 (C-C motif chemokine receptor 2): Ccr2<tm1.1Dnc>/Ccr2<tm1.1Dnc> PMID:23168837
- Ccr7 (C-C motif chemokine receptor 7): Ccr7<tm1Rfor>/Ccr7<tm1Rfor> PMID:23168837
- Ccrl2 (C-C motif chemokine receptor-like 2): Ccrl2<tm1Ssoz>/Ccrl2<tm1Ssoz> PMID:20606167
- Flt3l (FMS-like tyrosine kinase 3 ligand): Flt3l<tm1Imx>/Flt3l<tm1Imx> PMID:23168837
- Fpr2 (formyl peptide receptor 2): Fpr2<tm1.2Jimw>/Fpr2<tm1.2Jimw> PMID:23603910
- Fscn1 (fascin actin-bundling protein 1): Fscn1<Gt(OST124903)Lex>/Fscn1<Gt(OST124903)Lex> PMID:21263068
- Hpse (heparanase): Hpse<tm1.2Mdh>/Hpse<tm1.2Mdh> PMID:24532362
- Ifng (interferon gamma): Ifng<tm1Ts>/Ifng<tm1Ts> PMID:16818748
- Marco (macrophage receptor with collagenous structure): Marco<tm1Spt>/Marco<tm1Spt> PMID:23840879
- Plcg2 (phospholipase C, gamma 2): Plcg2<tm1Jni>/Plcg2<tm1Jni> PMID:20111715

Phenotype: abnormal dendritic cell chemotaxis
anomaly in the movement of a dendritic cell in response to an external stimulus
Identifier: MP:0010740
Parent terms: is a abnormal cell chemotaxis; is a abnormal dendritic cell migration
